GO term: branched-chain amino acid biosynthetic process
Species: Escherichia coli K-12
Database: Gene Ontology annotations
Description: The chemical reactions and pathways resulting in the formation of amino acids containing a branched carbon skeleton, comprising isoleucine, leucine and valine.
Identifier: GO:0009082
Synonyms: branched chain family amino acid anabolism; branched chain family amino acid biosynthesis; branched chain family amino acid biosynthetic process; branched chain family amino acid formation; branched chain family amino acid synthesis
Parent terms: is a branched-chain amino acid metabolic process; is a carboxylic acid biosynthetic process
Child terms with annotated genes: L-leucine biosynthetic process (8); L-valine biosynthetic process (11); L-isoleucine biosynthetic process (2)
Aspect: biological process
Evidence codes: IDA direct assay; IEA electronic annotation; IMP mutant phenotype

Genes annotated directly (9):
- ilvA (threonine deaminase): acts upstream of or within, IMP PMID:348689
- ilvB (acetohydroxy acid synthase I subunit IlvB): involved in, IDA PMID:18193896; IEA
- ilvC (ketol-acid reductoisomerase (NADP(+))): involved in, IEA
- ilvD (dihydroxy-acid dehydratase): involved in, IEA
- ilvH (acetolactate synthase/acetohydroxybutanoate synthase, regulatory subunit): involved in, IDA PMID:11243831; IEA
- ilvI (acetolactate synthase/acetohydroxybutanoate synthase, catalytic subunit): involved in, IDA PMID:11243831; IEA
- ilvL (ilvXGMEDA operon leader peptide): involved in, IEA
- ilvM (acetolactate synthase II subunit IlvM): involved in, IDA PMID:9581571
- ilvN (acetohydroxy acid synthase I subunit IlvN): involved in, IDA PMID:18193896; IEA

Complexes and other annotated entities (3):
- Acetolactate synthase I complex: involved in, IDA PMID:18193896
- Acetolactate synthase II complex: involved in, IDA PMID:9581571
- Acetolactate synthase III complex: involved in, IDA PMID:11243831

Further genes annotated to more specific terms (12):
asd avtA gcl ilvE ivbL leuA leuB leuC leuD leuL mhpE tyrB
